Gene list: parapineal organ
Species: Danio rerio
Database: FishEnrichr library Anatomy GeneRIF Predicted zscore
Set type: genes predicted for the term from their co-expression with genes already linked to it

Genes (38):
amotl2a, asic4b, boc, cdh2, cdon, cemip2, cldn5a, col4a5, col4a6, dla, dld, fgf3, fgfr1a, foxa3, foxd3, fzd2, gbx2, gli2a, gpc4, gsc, her8a, lamb1a, notch3, nr2e1, nr2e3,
pcdh18b, pitx3, six3b, smo, sox11a, sox32, tfap2a, tph2, unc119a1, vangl2, wls, wnt5b, yap1
